Disease: Uveal Melanoma
Species: Homo sapiens
Database: Comparative Toxicogenomics Database
Identifier: MESH:D000098943

Marker or mechanism genes (9):
- GNAQ (G protein subunit alpha q): PMID 22733540, 26397223, 27089179
- EIF1AX (eukaryotic translation initiation factor 1A X-linked): PMID 23793026
- GNA11 (G protein subunit alpha 11): PMID 22733540, 26397223, 27089179
- CYSLTR2 (cysteinyl leukotriene receptor 2): PMID 27089179, 33288675
- SF3B1 (splicing factor 3b subunit 1): PMID 23313955, 23793026
- BAP1 (BRCA1 associated deubiquitinase 1): PMID 21874000, 25231345, 26719535
- JMJD6 (jumonji domain containing 6, arginine demethylase and lysine hydroxylase): PMID 30619488
- MBD4 (methyl-CpG binding domain 4, DNA glycosylase): OMIM 606660
- PLCB4 (phospholipase C beta 4): PMID 27089179

Therapeutic target genes (1):
- ZNF667-AS1 (ZNF667 antisense RNA 1): PMID 33512044
